Gene set: KLK7
Species: Homo sapiens
Database: Harmonizome dataset Pathway Commons Protein-Protein Interactions
Description: kallikrein-related peptidase 7. This gene encodes a member of the kallikrein subfamily of serine proteases. These enzymes have diverse physiological functions and many kallikrein genes are biomarkers for cancer. The encoded protein has chymotrypsin-like activity and plays a role in the proteolysis of intercellular cohesive structures that precedes desquamation, the shedding of the outermost layer of the epidermis. The encoded protein may play a role in cancer invasion and metastasis, and increased expression of this gene is associated with unfavorable prognosis and progression of several types of cancer. Polymorphisms in this gene may play a role in the development of atopic dermatitis. Alternatively spliced transcript variants encoding multiple isoforms have been observed for this gene, which is one of fifteen kallikrein subfamily members located in a gene cluster on chromosome 19. [provided by RefSeq, May 2011] (NCBI Entrez Gene Database, 5650)
Link: http://www.ncbi.nlm.nih.gov/gene/5650
Set type: interacting protein
Association: protein-protein associations from low-throughput or high-throughput protein-protein interaction data
Measurement: association by data aggregation

Genes (4):
- APP (amyloid beta precursor protein)
- CDH1 (cadherin 1)
- CDSN (corneodesmosin)
- UBC (ubiquitin C)
